PMC3102637-1471-2105-12-99-S2.XLSX-11 Sigpathways In AA P 0 001-Unnamed 9 TEAD1
Homo sapiens, Enrichr library Rummagene transcription factors

Study: PMC3102637
Set type: gene sets mined from supplementary tables of open-access papers
Resource: https://rummagene.com/

Genes (11):
ADCY3, ADCY5, CREBBP, CRHR1, CTNNA2, GALNTL5, LINC02210-CRHR1, NPFFR2, RAMP3, SEMA6C, VAV3
